# Abnormal Ventral Interneuron 2 Morphology MP:0021104

Organism: Mus musculus
Source: Enrichr library MGI Mammalian Phenotype Level 4 2024
Set type: genes associated with a phenotype
Resource: http://www.informatics.jax.org/

Genes (9):
- Rnf220 (ring finger protein 220)
- Olig2 (oligodendrocyte transcription factor 2)
- Hhat (hedgehog acyltransferase)
- Ascl1 (achaete-scute family bHLH transcription factor 1)
- Shh (sonic hedgehog signaling molecule)
- Nkx6-1 (NK6 homeobox 1)
- Neurog2 (neurogenin 2)
- Vsx2 (visual system homeobox 2)
- Zc4h2 (zinc finger, C4H2 domain containing)
